Organism: Caenorhabditis elegans
Source: WormEnrichr library Coexpression Predicted GO Biological Process 2018
Set type: genes predicted for the term from their co-expression with genes already linked to it

Genes (178):
aat-5 abt-2 abts-3 AC3.5 ace-2 acy-3 adt-2 aex-3 aldo-1 alp-1 atgp-1 avr-15 bar-1 bas-1 bli-3 C04E12.4 C14H10.3 C18B2.5 camt-1 catp-7 cca-1 cccp-1 ceh-18 ckr-2 cpna-1
cpna-5 cpz-2 csq-1 ctsa-2 deb-1 dgk-1 dhcr-24 dlk-1 dop-5 dyn-1 eat-6 eef-1A.2 egl-10 egl-15 egl-19 egl-44 egl-8 emb-9 eps-8 exc-5 exc-7 F21D12.3 F54D1.6 fbl-1 fozi-1
frm-3 fshr-1 fut-8 gap-1 gas-1 gbb-1 gbb-2 gcy-12 gcy-28 gon-1 gon-2 got-1.2 gpcp-1 gtl-1 haf-4 haf-9 hda-4 hif-1 him-4 ida-1 inx-16 itr-1 jph-1 K02F3.2 kcc-2
kin-1 kin-2 kin-29 kin-36 klf-1 let-805 lev-11 lfe-2 lgc-39 lgc-50 lin-14 lin-18 lin-2 madf-9 mans-2 mbl-1 mca-2 mca-3 mec-1 mgl-2 mlc-1 mlk-1 mrp-1 myo-1 ncr-1
nep-2 nhl-1 nhx-4 nhx-8 nkb-1 nkb-3 nlg-1 nlp-14 npr-28 olrn-1 par-1 pat-12 pat-2 pcp-1 pcp-3 pde-1 pde-4 pde-6 pdfr-1 pept-3 pgp-10 pgp-3 plc-1 pod-2 prdh-1
ptl-1 qui-1 R07E3.1 rbc-1 rbf-1 rig-6 saeg-1 slo-1 slo-2 sma-10 smp-2 snf-3 soc-2 strt-10 tat-2 tax-6 tmc-1 tom-1 tpa-1 trak-1 trk-1 tub-2 twk-8 unc-10 unc-103
unc-104 unc-13 unc-14 unc-18 unc-2 unc-22 unc-36 unc-43 unc-49 unc-52 unc-53 unc-64 unc-68 unc-7 unc-79 unc-80 unc-82 unc-9 vab-19 vha-16 vha-20 vha-5 vha-6 Y47G6A.5 Y70G10A.3
Y92H12A.2 ZC190.4 zfh-2

Gene set: monovalent inorganic anion homeostasis (GO:0055083)
